Organism: Dictyostelium discoideum
Source: Gene Ontology annotations
Aspect: biological process
Evidence codes: IBA biological aspect of ancestor; IEA electronic annotation; ISS sequence or structural similarity

Genes annotated directly (10):
- DDB_G0277685 (hypothetical protein): involved in, IEA
- gtf2a1 (transcription factor IIA, large chain): acts upstream of or within, ISS | involved in, IEA; IBA
- gtf2b: acts upstream of or within, ISS | involved in, ISS
- gtf2f2 (TFIIF subunit): acts upstream of or within, ISS | involved in, IEA; IBA
- gtf2h5: involved in, IEA
- med27 (hypothetical protein): acts upstream of or within, ISS PMID:18515835
- taf12 (TFIID subunit): acts upstream of or within, ISS
- taf13 (TFIID subunit): acts upstream of or within, ISS
- taf5 (TFIID subunit): involved in, IBA; IEA
- taf9 (TFIID subunit): acts upstream of or within, ISS

Genes annotated directly: involved in, IBA (13):
gtf2h4, gtf2h2, cycH, DDB_G0279179, taf2, cdk7, rpb7, rpb2, rpb4, rpb9, gtf2h3, DDB_G0280913, mnat1

Genes annotated directly: acts upstream of or within, ISS | involved in, IEA (4):
gtf2a2, taf11, taf6, taf7

Genes annotated directly: involved in, IEA; IBA (5):
gtf2e1-1 gtf2e1-2 gtf2e2 gtf2f1 repB

Further genes annotated to more specific terms (18):
- DDB_G0268982 (hypothetical protein)
- DDB_G0271754 (hypothetical protein)
- DDB_G0278945 (hypothetical protein)
- DDB_G0279251 (RmlC-like cupin family protein)
- DDB_G0280285 (hypothetical protein)
- DDB_G0281521 (AAA ATPase domain-containing protein)
- dr1 (hypothetical protein)
- ints1 (integrator complex subunit 1)
- ints11 (RNA-metabolising metallo-beta-lactamase domain-containing protein)
- ints2 (integrator complex subunit 2)
- ints3 (integrator complex subunit 3)
- ints4 (HEAT repeat-containing protein)
- ints6 (initiation factor eIF-4 gamma middle domain-containing protein)
- ints7 (armadillo-like helical domain-containing protein)
- ints9 (integrator complex subunit 9)
- set1 (SET domain-containing protein)
- taf1 (HAF group protein)
- wdr5 (WD40 repeat-containing protein)

GO term: transcription initiation at RNA polymerase II promoter
A transcription initiation process that takes place at a RNA polymerase II gene promoter. Messenger RNAs (mRNA) genes, as well as some non-coding RNAs, are transcribed by RNA polymerase II.
Identifier: GO:0006367
Synonyms: transcription initiation from Pol II promoter; transcription initiation from RNA polymerase II promoter
Parent terms: is a DNA-templated transcription initiation; part of transcription by RNA polymerase II
Child terms with annotated genes: transcriptional start site selection at RNA polymerase II promoter (1); transcription initiation-coupled chromatin remodeling (5); RNA polymerase II preinitiation complex assembly (10); RNA polymerase II transcription initiation surveillance (10)
